# Cilia: transition zone: other

Organism: Caenorhabditis elegans
Source: WormCat

Genes (2):
- mks-5 (Protein fantom)
- ccep-290 (uncharacterized protein)
